PMC8384902-mmc6.xlsx-DEG ASCL1 3TF shared-GeneSymbol ASCL1
Homo sapiens, Enrichr library Rummagene transcription factors

Study: PMC8384902
Set type: gene sets mined from supplementary tables of open-access papers
Resource: https://rummagene.com/

Genes (813):
KIF3A, SOX13, MAPK8IP3, TRIQK, NUF2, ST6GAL2, CA5A, PCDH10, NEFM, CADM1, SEC11C, TMEM176B, KIF21B, CNTNAP1, SRPK3, FAM3B, GPRC5B, ID2, VDAC1, LRRC3, CNN3, B3GNT8, HABP2, KCNJ11, LAMC1,
VAMP4, PTPN1, ZNF622, WDFY1, KCNMB4, CALB1, NEURL1B, KIAA0319L, MAML3, CHSY1, MGME1, FRY, BTBD17, CD82, PLPPR4, ADGRB2, GGCT, SVIP, TAX1BP1, FGD3, GYS1, SLC25A30, ATP2A3, GPX3, FAM163B,
BZW1, PPIF, ANKRD52, CEBPB, FCGRT, PHETA1, ZDHHC18, KCNT1, DNAAF9, BEGAIN, EXOSC1, CSRNP3, CYB5B, TMEM184A, CEP170, CDK1, TAMALIN, HBQ1, SOX5, ZNF718, NHERF2, VCL, LARGE2, ZNF880, CPE,
CHAC1, CCNA2, KDM1B, KCNF1, RNF152, ZNF629, ELOVL2, VHL, ACO2, FSTL1, NUDT19, ASAP2, DBH, NIBAN1, HAUS6, KATNAL1, XK, TMEM38A, IGFBP5, NRP1, ZNF672, IDH1, RFK, PIK3R3, DENND5A,
ECHDC2, TGFBR3, IFT27, ZNF462, ARC, EPN1, CCDC154, TMEM151B, CDK14, CD46, KRT80, PRSS1, ST14, TMTC2, PERP, RASL11A, NPTXR, MAT2B, DMRTA1, PTAR1, CDH4, STRA6, ONECUT2, BTBD3, RIMS3,
KDM6B, FAM20B, INSM1, NUDCD3, TBC1D9, RNASEL, CLU, LIMS1, ERO1B, MTM1, LDLR, PHF2, BICRA, SOCS4, TOP2A, MIGA1, KLF15, TMTC1, SLC25A47, DLL3, STUM, TRIM67, ZFP90, HBA1, CACNA1A,
TMEM100, RAB20, ULK1, MKNK2, LCN10, ZNF585B, KRT83, LRATD1, SEMA3C, L1CAM, PRSS3, PITPNM2, PHLDB2, NTHL1, AKAP12, TFF3, TMED10, ODAD4, B3GNT5, ROCK1, DOCK4, TMEM106B, ADCY6, CTIF, RBFOX3,
IER5L, HSBP1L1, PTTG3P, ARF6, ARRDC4, ACSL1, OXCT1, KRT7, SESN3, OTULINL, SDK2, LIFR, APOBEC3H, C2CD4C, DAGLA, ARHGEF9, HBA2, REPS2, CRABP2, MRPL13, KDM2B, FKBP14, PTTG1, KCNK9, CABP7,
PCNX3, ANXA6, RNF186, ARHGAP42, KIAA1143, DMPK, CLPTM1L, NR0B2, MFSD2A, PIEZO2, GREM1, CHST14, SEMA6D, ZNF267, KCTD12, ZNF431, ESRP1, PRKCSH, MT1X, ZFAT, YOD1, CHGA, TSC22D3, EXOSC6, ZW10,
SLC26A9, MOXD1, SLC66A3, KCNB2, SUZ12, TMED5, EPDR1, POLR2D, TMEM51, SLC30A1, BTBD10, MACROD1, SMOC2, SLC7A1, PTP4A3, CHL1, ERI1, NCBP2, ITGB8, SSR1, FSCN2, ESPN, DEPTOR, MAGT1, KCNH8,
BCL7B, EPHA8, SP6, SDSL, PLK2, PTPRJ, HSPB8, SUSD2, NPW, KCNJ12, KRT15, H2BC5, WNT11, CXXC5, HNRNPF, PTN, ZSCAN29, GNPNAT1, STK38L, CLDN9, NEURL1, KCNN4, MAMDC2, APOBEC3B, PDK1,
STAP2, IFI27L1, LHFPL6, IFT43, WDR72, DSCAML1, B4GALT1, SMOC1, PPP1R15A, FLRT2, JOSD2, NCDN, WNT7B, CDH23, CDH22, ZNF521, MARK4, ZBTB4, ZDHHC21, ZDHHC7, LZTS3, CLIP1, CCND1, SHISA2, CBLB,
ACSF3, DAZAP2, NPTX1, TSC22D1, LPP, SOCS1, TRIM9, DAGLB, MS4A8, FAR1, SCRT2, PTTG2, VAT1, RNF44, ATP2C2, JMJD1C, KANK2, MAN2B1, GNPDA1, TMPRSS3, TSN, SOWAHC, TYRO3, ABLIM2, INHBB,
ANKRD13B, REEP2, CDCA8, RASD2, MMP24, DCT, ADAMTS18, HSD11B2, MPND, NUBP1, GOLGA2, SNCAIP, TSEN15, SREK1IP1, SERTAD4, SGK1, SHOX2, CAMK2N1, KIF26A, RHBDF1, PIF1, TBC1D9B, ZNF608, CLIP2, ACADVL,
ZNF585A, TGFB2, MAD1L1, VEGFA, ADAM19, MRPL32, ELFN1, ALB, DEGS2, PCDH8, CDHR1, RUMY2, KLF11, TAFA5, PRSS3P2, TP53INP1, MYCL, EPHX1, ARHGAP21, SCNN1A, GRP, ADRA2A, PCTP, MAP3K7, RANBP10,
ABHD10, ONECUT1, FAM47E-STBD1, SLC5A1, UBE2J1, SETD7, MAP3K10, TUFT1, ZNF488, CCDC3, NECTIN1, MINPP1, ATP4B, IGF1R, SHD, RAB26, LRIG3, GAL, NEB, RIDA, FOXP4, ERLIN1, ST6GALNAC5, TFEB, DDC,
SIGIRR, SYNE3, GPRC5C, CTNNB1, MEX3D, RAB28, TMEM255B, CBFA2T2, SEZ6L2, NKX6-1, RABL6, ZNF728, MUC20, SEMA3A, OTUD6B, SOCS3, TOR1AIP2, LAMP3, ATP8B1, LFNG, LCN15, CCDC159, CAMK2B, PAQR3, ZNF426,
ANO9, NR4A1, EYA2, ADCY5, AMPH, PROX1, ADCY9, VRK1, SLC16A13, ABTB3, ADAMTS14, BIK, NIPA1, APOBEC3G, SLC7A4, NRTN, GCH1, AVP, DUSP4, RNF150, HABP4, BRMS1L, NEK7, CEP250, CBFA2T3,
DUSP3, RWDD4, PLCL2, MT2A, PLLP, CDC20, INHBE, LINGO3, CACNA1G, SLIT2, UNC5B, DLL4, NAV3, MINDY2, SDC2, ZNF595, UBASH3B, MEGF6, PEX26, PTK2B, FIGNL1, PIR, C2CD2, ZSWIM9, SLC7A14,
ID1, INPPL1, GDI1, LRRC8A, RNF135, NAPB, QSOX1, ZNF117, PRNP, KCNJ18, PGF, NOLC1, ERMARD, RAB27A, SNAI1, KIF19, TOMM34, SLC7A5, MAPK13, RGS16, GANAB, RASAL1, ASCL1, AMPD3, VCAN,
ASF1B, JAG2, NXPH4, KDM2A, NR2F2, OPCML, SOCS5, CDK16, RIN2, PLS1, PPP1R18, TCERG1L, SCGN, RBBP9, FBLN7, MOB3C, VSTM2L, ZNF490, TNRC18, ZNF90, FAM47E, BCL2, ABHD2, B3GAT3, NCBP2L,
OSBPL5, TMEM132A, SHC2, CLDN3, TRIB1, DCUN1D4, NEDD4L, BHLHA15, ADAM10, STX6, ADAM15, TWF1, CA9, TBC1D10B, BCL7A, NPTN, COL4A2, ECT2, BMP8A, TP53I13, APOBEC3F, FOLR1, CERS4, ASS1, RYR3,
BAALC, PPP2R3A, TMEM170B, PHLPP1, SYT4, TLE1, BEST3, ATP6V1G1, BSND, APOBEC3D, ARSK, SH3BGRL2, ARL6IP6, ITGB1, TIPE1, AMOTL2, ZDHHC16, SOX9, GNG12, SMARCD1, PPP2R2B, DOK7, PTPRU, RUNX1, RGS12,
ADIPOR1, TRAPPC1, BCL11A, FAM32A, KIT, RSPH1, MAP6D1, RPS6KA4, SH3GLB1, SLC16A7, PRR15L, PCSK6, PDLIM3, CADM2, METRNL, PICK1, KCNK16, CALB2, CACNA1B, RBM47, DLK1, STK40, KIAA1549L, GFI1, TMEM61,
STX4, OGFR, GSE1, SLC38A3, DLGAP5, TSPEAR, HS6ST1, OAF, HEPACAM2, TKT, NQO1, ATPSCKMT, RABIF, TNFRSF18, CEP20, RANGRF, ZNF726, SPACDR, SLC17A6, OTUB2, SKIDA1, CAMKV, ZSWIM6, EXT1, CHST13,
VWA1, MPG, PSMB10, MTSS1, DHH, TMEM64, SHISA5, CAPN5, DLL1, RUMY4, DECR1, SOX1, IGSF21, ANXA11, MUC6, CYB5R5, PANX2, THBD, IFI27, HES1, SDC3, TRIM2, TM6SF1, PAM, NUAK1,
SLC6A3, SH2B1, RALA, ZNF708, UBE2QL1, MRE11, LY6H, ADCY2, REM2, MTUS1, UBE4B, ETS2, CRYM, DBF4, TOMM22, FAM171A1, CORO2B, ARF5, NOTCH1, DOCK5, RASSF6, UHMK1, GADD45G, RFTN1, MAB21L4,
UNC5A, ZNF473, TMCO4, NDRG4, PLPP2, CEL, SAT1, RASL11B, SLC35D2, H2AZ2, LRRC23, GPR161, PNPLA8, NKAIN3, BRINP1, OSBPL10, TMEM176A, RAB13, RET, NRN1, IRX2, FLI1, EXOC3, CERCAM, PTPRD,
AURKA, C1S, ABCB10, TESC, PRSS2, DYNLT3, KLHL3, SLC12A2, CYBA, MTSS2, HPSE, LONP1, PFKFB2, WNT9A, SORCS2, MYO7A, GCK, IL13RA1, EIF3F, SYN2, TFCP2L1, DENND2A, ZNF732, ZBTB42, ADAMTSL2,
RNF183, ADGRB1, LSR, RAB30, COL4A1, TMEM255A, TCN2, GDAP1L1, PTMS, RUMY1, LRRC27, STARD3NL, HECW2, PPFIA3, C1QL1, PHKA1, SLC43A1, FOXA2, ZNF716, PPP1R9B, ACER2, ARL14EP, TRAF3, CLDN5, PELI2,
ST8SIA5, CORO2A, RAD1, NKD2, ANTXR1, GRAMD2A, DSE, MED11, TNK2, PAQR5, NDRG1, TMEM164, ELN, MYPOP, ZNF423, MTMR12, GCNT1, FAM43A, KCNN3, MRPS26, ARHGAP11A, CCDC88B, SMYD5, STC2, LRATD2,
SARDH, RUMY3, MYCLP1, RGS19, ZFP36, PLEKHB2, PDXP, DNAJC19, BLCAP, TNIK, SHTN1, SULT1E1, PRSS23, TNS1, CD83, GDAP1, OSTF1, TPM4, HES6, IFI27L2, ZCCHC3, SERINC5, TTYH2, ZFYVE21, CNPY1,
MYO5B, CEBPD, GPD1L, LDB1, PROM1, GRIK3, LAMA5, SPTBN5, ARHGAP20, BMP8B, PABPC4L, TUBB4B, SLC25A48
